Organism: Mus musculus
Source: DoRothEA, low-confidence levels D and E
Confidence scale: A (highest, curated) to E (lowest, predicted from motifs or co-expression)

Confidence E, positive mode of regulation (649):
0610030E20Rik, 4933424G06Rik, 4933427D14Rik, Aadat, Adam32, Add3, Adpgk, Agbl3, Ago3, Ago4, AI597479, Alg10, Als2, Anapc4, Anapc5, Ankar, Ankra2, Ankrd10, Ankrd44, Ankrd49, Apaf1, Apbb3, Arglu1, Arhgap12, Arhgap19,
Arhgap21, Arhgef7, Arid2, Armc2, Armcx4, Asb3, Asxl1, Atad2b, Atf2, Atf7, Atg12, Atm, Atp10d, Atp6ap1l, Atxn1, Atxn3, AW554918, Baz2b, Bbs1, Bbs4, BC035947, Bclaf1, Bclaf3, Bivm, Bltp1,
Bptf, Braf, Brd10, Brwd1, Btaf1, C2cd5, Capn3, Caprin2, Caps2, Carf, Catsper2, Catspere1, Ccdc14, Ccdc146, Ccdc180, Ccdc191, Ccdc30, Ccdc39, Ccdc66, Ccnl1, Ccnl2, Ccnt2, Cdc16, Cdk13, Cdrt4,
Celf1, Cenpc1, Cenpt, Cep135, Cep162, Cep164, Cep192, Cep290, Cep295, Cep43, Cep44, Cep83, Cep85l, Cep95, Cep97, Cfap44, Cfap54, Cfap70, Cfap91, Cflar, Cggbp1, Chic1, Chkb, Cibar1, Clec2d,
Clec2e, Clec2g, Clec2h, Clec2i, Clhc1, Clk1, Clk3, Clk4, Cnot2, Cntrl, Cox20, Cpap, Cplane1, Cpne1, Cpsf6, Cpsf7, Cramp1, Crbn, Creb1, Crebzf, Cryzl1, Csad, Cspp1, Ctc1, Ctps2,
Cubn, Cyp4v3, Cysltr1, Dcaf17, Dcp2, Dcun1d4, Ddhd1, Ddx17, Ddx39b, Ddx47, Ddx5, Dgke, Dido1, Dip2a, Dnajb14, Dnhd1, Dnm3, Donson, Dop1a, Dph7, Drc3, Dtx3, Dut, Dync2li1, Eed,
Efhc1, Eif2d, Elf2, Elmod3, Elp1, Engase, Entpd1, Epc1, Epg5, Epm2aip1, Ercc3, Ercc5, Ero1b, Esr1, Etnk1, Exoc1, Ezh1, Fam111a, Fam133b, Fam13b, Fam149b, Fam193b, Fam219b, Fam228b, Fancl,
Far1, Fbxl2, Fbxw7, Fgfr1op2, Fmnl2, Fmnl3, Fmr1, Fra10ac1, Fubp1, Gabbr1, Gabpb2, Gabre, Ganc, Gatad1, Gdi1, Ggt7, Glcci1, Gls, Gnrh1, Gopc, Gpatch2l, Gpatch8, Gpbp1l1, Gpcpd1, Gpr135,
Gpr173, Gsap, Gsg1, Gstm7, Hace1, Hars2, Haus3, Hdac6, Hectd2, Hectd4, Helz, Hemk2, Herc4, Hmbox1, Hmgn1, Hnrnpa2b1, Hnrnpdl, Hnrnph1, Hnrnph3, Hp1bp3, Hycc2, Hypk, Ift172, Ift20, Ift80,
Ift81, Igip, Ikbkb, Ikzf5, Il15, Ilkap, Ing5, Ino80d, Ino80e, Inpp4a, Ints3, Ints6l, Intu, Itsn2, Kansl1l, Kansl3, Katnbl1, Kctd7, Kdm4c, Khdc4, Kidins220, Kif27, Kin, Klc1, Klf8,
Klhdc1, Klhl3, Kmt2a, Kmt2e, Kntc1, Krit1, L3mbtl1, Las1l, Lats1, Leng8, Lmln, Lrch3, Lrig2, Lrrc37a, Lrrk2, Ltbp3, Luc7l, Luc7l2, Luc7l3, Lyst, Mak, Map3k7, Matcap1, Mbtd1, Mdm4,
Med12, Med23, Med28, Mettl17, Mettl3, Mgat4c, Mindy2, Mipol1, Mitd1, Mknk1, Mlh3, Mllt10, Mllt6, Mon2, Morc3, Mphosph8, Mrnip, Msantd2, Msl1, Mss51, Mterf2, Mtf2, Mtr, Mtx3, Myh7b,
Myo15b, Mzf1, N4bp2l1, N4bp2l2, Naa16, Nab1, Nagk, Napb, Ncbp3, Nemp1, Nfe2l3, Nfrkb, Nhlrc2, Nhlrc3, Nhs, Nicn1, Nisch, Nktr, Nlrp1a, Nlrp1b, Nphp1, Nphp3, Nr2c1, Nr2c2, Nrbp2,
Nsd3, Nsun6, Nudt6, Nxf1, Odf2l, Ofd1, Oga, Ogg1, Ogt, Ophn1, Orc4, Osgepl1, Otud3, Pabir2, Pabpc1l, Pagr1a, Pagr1b, Pan2, Pan3, Parp6, Parp8, Paxbp1, Pcf11, Pcgf3, Pcid2,
Pcmtd1, Pcmtd2, Pcnx4, Pde6c, Pde7a, Peak1, Pex1, Phc1, Phf11a, Phf11b, Phf11c, Phf11d, Phf20l1, Phip, Phka2, Phykpl, Pigg, Pik3c2a, Pjvk, Pla2g4b, Plcg1, Plekhh2, Pms1, Pnisr, Pnn,
Pofut2, Pogz, Polg2, Poli, Polk, Pon3, Ppip5k2, Ppp1r3e, Ppp6r3, Ppt2, Ppwd1, Prcd, Prelid3a, Prox2, Prpf3, Prpf39, Prpf4b, Prr3, Prrt2, Prss53, Psmd8, Ptar1, Ptbp2, Ptcd3, Pus10,
Pvrig, Pwwp2a, R3hdm2, Rab28, Rab2b, Rabl2, Rad52, Ralgapa1, Rapgef6, Rasa1, Rasa2, Rbak, Rbbp6, Rbm25, Rbm26, Rbm39, Rbm41, Rbm5, Rbm6, Rbmx, Rbmxl1, Rc3h1, Rcor3, Rdh1, Rdh16,
Rdh16f1, Rdh16f2, Rdh19, Rdh7, Rdh9, Rev1, Rfx3, Rhd, Ric3, Rimklb, Rnf217, Rnpc3, Rpap2, Rsrc2, Rsrp1, Rufy2, Rufy3, Rwdd3, S100pbp, Safb2, Scai, Sdr39u1, Sec31b, Sec61a2, Senp6,
Senp7, Serpina10, Setd5, Setdb1, Setdb2, Sf3b1, Sfi1, Sfswap, Sgip1, Sh3yl1, Shisa9, Sin3b, Slc25a27, Slc25a36, Slc26a11, Slc35a1, Slc35b3, Slc35e2, Slc38a6, Slc39a10, Slf2, Sltm, Smad4, Smad5, Smchd1,
Smg1, Smurf2, Snhg4, Snrnp48, Snrnp70, Sp110, Spata7, Spef2, Srrm1, Srsf1, Srsf10, Srsf11, Srsf5, Srsf6, Srsf7, Ss18l1, Stag3, Stat2, Stim2, Stk36, Strada, Stx16, Sugp2, Sun1, Supt20,
Supt7l, Swt1, Sycp2, Taf1, Tardbp, Tas2r103, Tas2r109, Tas2r110, Tas2r113, Tas2r115, Tas2r116, Tas2r117, Tas2r120, Tas2r123, Tas2r125, Tas2r129, Tas2r136, Tas2r140, Tasor, Tbc1d12, Tbc1d32, Tbl1xr1, Tcerg1, Tdrd3, Tdrd6,
Tdrp, Tet2, Thbs3, Thoc1, Thoc2, Thumpd2, Tia1, Tial1, Tlcd5, Tmem161b, Tmem260, Tnrc6a, Tnrc6b, Tpp2, Tra2a, Traf1, Traf5, Trank1, Trappc2, Trim52, Trmt10b, Trmt13, Trpc1, Trpm7, Tsc1,
Ttbk2, Ttc13, Ttc14, Ttc17, Ttc21a, Ttc3, Ttll3, Tube1, Tubgcp6, Tut4, Tyw5, U2af1, U2surp, Ubap1l, Ubn2, Ubr2, Uhrf2, Unk, Upf3a, Usp40, Usp48, Usp49, Vcf2, Vps13c, Vps36,
Vps8, Wbp1, Wdpcp, Wdr11, Wdr27, Wdr33, Wdr48, Wdr73, Wnt2b, Wsb1, Xaf1, Ythdc1, Ythdc2, Zbtb1, Zbtb25, Zbtb26, Zbtb37, Zbtb8b, Zc2hc1a, Zc3h11a, Zc3h11d, Zc3h12b, Zc3h6, Zc3h7a, Zc3h8,
Zcchc8, Zdbf2, Zdhhc17, Zdhhc21, Zfc3h1, Zfp11, Zfp12, Zfp14, Zfp160, Zfp169, Zfp182, Zfp207, Zfp236, Zfp248, Zfp251, Zfp28, Zfp280d, Zfp292, Zfp326, Zfp354b, Zfp354c, Zfp397, Zfp420, Zfp445, Zfp457,
Zfp512, Zfp518a, Zfp558, Zfp595, Zfp605, Zfp612, Zfp62, Zfp638, Zfp655, Zfp738, Zfp78, Zfp791, Zfp90, Zfp953, Zfp961, Zfp974, Zfy1, Zfy2, Zkscan17, Zmat1, Zmym1, Zmym5, Zmym6, Zranb2

Transcription factor: Dmtf1 (cyclin D binding myb like transcription factor 1)
